Organism: Homo sapiens
Source: DSigDB
Evidence: PubChem bioassay activity

Targets (3):
- HTR2A (5-hydroxytryptamine receptor 2A)
- HTR2B (5-hydroxytryptamine receptor 2B)
- HTR2C (5-hydroxytryptamine receptor 2C)

Compound: RS-102221
